positive regulation of thyroid-stimulating hormone secretion
Mus musculus, Gene Ontology annotations

Any process that activates or increases the frequency, rate or extent of thyroid-stimulating hormone secretion.

Identifier: GO:2000614
Synonyms: positive regulation of thyroid stimulating hormone secretion; positive regulation of TSH secretion
Parent terms: is a positive regulation of peptide hormone secretion; is a regulation of thyroid-stimulating hormone secretion
Regulates: positively regulates thyroid-stimulating hormone secretion
Aspect: biological process
Evidence codes: ISO sequence orthology

Genes annotated directly (1):
- Sirt1 (sirtuin 1): involved in, ISO
